ubiquitin protein ligase binding
Drosophila melanogaster, Gene Ontology annotations

Binding to a ubiquitin protein ligase enzyme, any of the E3 proteins.

Identifier: GO:0031625
Synonyms: ubiquitin ligase binding
Parent terms: is a ubiquitin-like protein ligase binding
Aspect: molecular function
Evidence codes: IBA biological aspect of ancestor; IDA direct assay; IEA electronic annotation; IPI physical interaction; ISS sequence or structural similarity

Genes annotated directly (27):
- p53 (p53): enables, IPI with sip3 PMID:17170702
- CG17030 (uncharacterized protein): enables, IEA
- rpr (reaper): enables, IPI with Diap1 PMID:12021769; IPI with Diap2 PMID:9294184
- Ubc4 (Ubiquitin conjugating enzyme 4): enables, IPI with CG3356 PMID:11862484
- Diap1 (Death-associated inhibitor of apoptosis 1): enables, IPI with Diap2 PMID:17205079; IEA
- Ocho (ocho): enables, IPI with neur PMID:16459303
- Septin1 (Septin 1): enables, IPI with park PMID:17456438
- ben (bendless): enables, IPI with nopo PMID:19141674
- CG2126 (uncharacterized protein): enables, ISS; IBA
- Ufd1 (Ubiquitin fusion-degradation 1-like): enables, IPI with Roc1a PMID:23747190
- Tom (Twin of m4): enables, IPI with neur PMID:16459303
- E(spl)m6-BFM (Enhancer of split m6, Bearded family member): enables, IPI with neur PMID:16459303
- dsd (distracted): enables, IPI with Mrgn1 PMID:34235405
- Ubc10 (Ubiquitin conjugating enzyme 10): enables, IPI with ari-1 PMID:10880484; IEA
- E(spl)malpha-BFM (Enhancer of split malpha, Bearded family member): enables, IPI with neur PMID:16459303; IPI with neur PMID:19580805
- cos (costa): enables, IPI with Ubr3 PMID:27195754
- Tak1 (TGF-beta activated kinase 1): enables, IPI with POSH PMID:16179944
- Brd (Bearded): enables, IPI with neur PMID:16459303
- Ubc84D (Ubiquitin conjugating enzyme 84D): enables, IEA
- Diap2 (Death-associated inhibitor of apoptosis 2): enables, IPI with Diap1 PMID:17205079; IEA
- Drice (Death related ICE-like caspase): enables, IDA (has input Diap2; part of negative regulation of peptidoglycan recognition protein signaling pathway) PMID:34262145
- hid (head involution defective): enables, IPI with Diap1 PMID:12021769
- E(spl)m4-BFM (Enhancer of split m4, Bearded family member): enables, IPI with neur PMID:16459303; IPI with neur PMID:19580805
- eff (effete): enables, IPI with Diap1 PMID:12021769
- Cul6 (Cullin 6): enables, ISS; IBA
- BobA (Brother of Bearded A): enables, IPI with neur PMID:16459303
- pnut (peanut): enables, IPI with park PMID:17456438

Genes annotated directly: enables, IBA (8):
- abo (abnormal oocyte)
- Atg8a (Autophagy-related 8a)
- Atg8b (Autophagy-related 8b)
- Axn (Axin)
- CG11275 (uncharacterized protein)
- CG2218 (uncharacterized protein)
- CG7058 (uncharacterized protein)
- rdx (roadkill)

Genes annotated directly: enables, IEA; IBA (6):
CG3226, Cul1, Cul2, Cul3, Cul4, Cul5

Genes annotated directly: enables, ISS (17):
- CG10086 (uncharacterized protein)
- CG10283 (uncharacterized protein)
- CG1105 (uncharacterized protein)
- CG14696 (uncharacterized protein)
- CG15120 (uncharacterized protein)
- CG18268 (uncharacterized protein)
- CG18744 (uncharacterized protein)
- CG18746 (uncharacterized protein)
- CG18747 (uncharacterized protein)
- CG18748 (uncharacterized protein)
- CG2641 (uncharacterized protein)
- CG2993 (uncharacterized protein)
- CG3014 (uncharacterized protein)
- CG30496 (uncharacterized protein)
- Leash (leash)
- Vdup1 (Vitamin D[[3]] up-regulated protein 1)
- wfs1 (wolfram syndrome 1)

Shown not to apply (1):
- E(spl)m2-BFM (Enhancer of split m2, Bearded family member): enables, IDA PMID:16459303
